Antarctic bacterium DS2-3R: curated Gene Ontology annotations
Source: UniProt-GOA
Evidence codes: EXP inferred from experiment; IDA direct assay

propionate catabolic process (biological process, GO:0019543)
- gltA (2-methylcitrate synthase): involved in, IDA PMID:9579066

2-methylcitrate synthase activity (molecular function, GO:0050440)
- gltA: enables, IDA PMID:9579066

citrate synthase activity (molecular function, GO:0036440)
- gltA: enables, IDA PMID:9310359; enables, EXP PMID:9579066
